microRNA set: regulation of osteoblast proliferation (GO:0033688)
Species: Mus musculus
Database: miEAA, GO Annotations indirect mature

microRNAs (29):
mmu-miR-338-3p, mmu-miR-466l-5p, mmu-miR-467f, mmu-miR-1192, mmu-miR-495-3p, mmu-miR-466n-5p, mmu-miR-31-5p, mmu-miR-369-3p, mmu-miR-669m-5p, mmu-miR-155-5p, mmu-miR-494-3p, mmu-miR-539-3p, mmu-miR-466j, mmu-miR-466i-5p, mmu-miR-669n, mmu-miR-133a-3p, mmu-miR-124-3p, mmu-miR-466m-5p, mmu-miR-466k, mmu-miR-466h-5p, mmu-miR-374b-5p, mmu-miR-466d-5p, mmu-miR-669m-3p, mmu-miR-381-3p, mmu-miR-3065-5p,
mmu-miR-592-5p, mmu-miR-758-3p, mmu-miR-599, mmu-miR-340-5p
